Organism: Homo sapiens
Source: Enrichr library GWAS Catalog 2025
Set type: genes mapped to variants associated with a trait
Resource: https://www.ebi.ac.uk/gwas

Genes (123):
- SNRPC (small nuclear ribonucleoprotein polypeptide C)
- PNPLA2 (patatin like domain 2, triacylglycerol lipase)
- SLC39A13 (solute carrier family 39 member 13)
- DOC2A (double C2 domain alpha)
- ASIC1 (acid sensing ion channel subunit 1)
- RAB24 (RAB24, member RAS oncogene family)
- ATP2A1 (ATPase sarcoplasmic/endoplasmic reticulum Ca2+ transporting 1)
- PLCL1 (phospholipase C like 1 (inactive))
- SGF29 (SAGA complex associated factor 29)
- ZNF652 (zinc finger protein 652)
- FTO (FTO alpha-ketoglutarate dependent dioxygenase)
- RABEP2 (rabaptin, RAB GTPase binding effector protein 2)
- LIMA1 (LIM domain and actin binding 1)
- GPD1 (glycerol-3-phosphate dehydrogenase 1)
- GDPD3 (glycerophosphodiester phosphodiesterase domain containing 3)
- ADCY3 (adenylate cyclase 3)
- SEC16B (SEC16 homolog B, endoplasmic reticulum export factor)
- KCNH2 (potassium voltage-gated channel subfamily H member 2)
- TMEM219 (transmembrane protein 219)
- MFAP2 (microfibril associated protein 2)
- LIN28B (lin-28 RNA binding posttranscriptional regulator B)
- ATF1 (activating transcription factor 1)
- PPP1R3B (protein phosphatase 1 regulatory subunit 3B)
- EFEMP1 (EGF-like fibulin extracellular matrix protein 1)
- RFTN2 (raftlin family member 2)
- HHIP (hedgehog interacting protein)
- SSH3 (slingshot protein phosphatase 3)
- LARP4 (La ribonucleoprotein 4)
- ZBTB38 (zinc finger and BTB domain containing 38)
- WWP2 (WW domain containing E3 ubiquitin protein ligase 2)
- DCAF16 (DDB1 and CUL4 associated factor 16)
- KCTD13 (potassium channel tetramerization domain containing 13)
- CCND1 (cyclin D1)
- SOCS5 (suppressor of cytokine signaling 5)
- SH3GL3 (SH3 domain containing GRB2 like 3, endophilin A3)
- MYO1F (myosin IF)
- ATXN2L (ataxin 2 like)
- SLC12A2 (solute carrier family 12 member 2)
- ANKRD13D (ankyrin repeat domain 13D)
- YPEL3 (yippee like 3)
- ADAMTSL3 (ADAMTS like 3)
- TLCD3B (TLC domain containing 3B)
- NDUFS3 (NADH:ubiquinone oxidoreductase core subunit S3)
- ATP13A2 (ATPase cation transporting 13A2)
- CPZ (carboxypeptidase Z)
- CLN3 (CLN3 lysosomal/endosomal transmembrane protein, battenin)
- KLHL40 (kelch like family member 40)
- ZNF646 (zinc finger protein 646)
- DOCK3 (dedicator of cytokinesis 3)
- RAD9A (RAD9 checkpoint clamp component A)
- POLD4 (DNA polymerase delta 4, accessory subunit)
- SH2B1 (SH2B adaptor protein 1)
- RAPSN (receptor associated protein of the synapse)
- CERS5 (ceramide synthase 5)
- SULT1A2 (sulfotransferase family 1A member 2)
- TFAP2B (transcription factor AP-2 beta)
- NFAT5 (nuclear factor of activated T cells 5)
- PPP4C (protein phosphatase 4 catalytic subunit)
- ID4 (inhibitor of DNA binding 4)
- FGFR4 (fibroblast growth factor receptor 4)
- ZNF678 (zinc finger protein 678)
- PPP1CA (protein phosphatase 1 catalytic subunit alpha)
- INO80E (INO80 complex subunit E)
- ADGRG6 (adhesion G protein-coupled receptor G6)
- CLCF1 (cardiotrophin like cytokine factor 1)
- ACAN (aggrecan)
- ASPHD1 (aspartate beta-hydroxylase domain containing 1)
- PSMC3 (proteasome 26S subunit, ATPase 3)
- PLCE1 (phospholipase C epsilon 1)
- SMARCD1 (SWI/SNF related BAF chromatin remodeling complex subunit D1)
- ADAMTS17 (ADAM metallopeptidase with thrombospondin type 1 motif 17)
- NCAPG (non-SMC condensin I complex subunit G)
- ZC3H4 (zinc finger CCCH-type containing 4)
- POLK (DNA polymerase kappa)
- PRSS53 (serine protease 53)
- C1QTNF4 (C1q and TNF related 4)
- CCDC91 (coiled-coil domain containing 91)
- KRTCAP2 (keratinocyte associated protein 2)
- GRK2 (G protein-coupled receptor kinase 2)
- SULT1A1 (sulfotransferase family 1A member 1)
- NCOA1 (nuclear receptor coactivator 1)
- DNAJC27 (DnaJ heat shock protein family (Hsp40) member C27)
- BLTP3A (bridge-like lipid transfer protein family member 3A)
- CENPO (centromere protein O)
- IL27 (interleukin 27)
- BOLL (boule RNA binding protein)
- ILRUN (inflammation and lipid regulator with UBA-like and NBR1-like domains)
- APOBR (apolipoprotein B receptor)
- NUPR1 (nuclear protein 1, transcriptional regulator)
- TUFM (Tu translation elongation factor, mitochondrial)
- TAOK2 (TAO kinase 2)
- ADAMTS10 (ADAM metallopeptidase with thrombospondin type 1 motif 10)
- LCORL (ligand dependent nuclear receptor corepressor like)
- NSD1 (nuclear receptor binding SET domain protein 1)
- RASA2 (RAS p21 protein activator 2)
- KBTBD4 (kelch repeat and BTB domain containing 4)
- EFR3B (EFR3 homolog B)
- PRELID1 (PRELI domain containing 1)
- VKORC1 (vitamin K epoxide reductase complex subunit 1)
- JAZF1 (JAZF zinc finger 1)
- LTO1 (LTO1 maturation factor of ABCE1)
- SNX19 (sorting nexin 19)
- ALDOA (aldolase, fructose-bisphosphate A)
- HAPLN3 (hyaluronan and proteoglycan link protein 3)
- NOB1 (NIN1 (RPN12) binding protein 1 homolog)
- CD19 (CD19 molecule)
- RBM6 (RNA binding motif protein 6)
- MARS2 (methionyl-tRNA synthetase 2, mitochondrial)
- TBC1D10C (TBC1 domain family member 10C)
- XKR6 (XK related 6)
- COX14 (cytochrome c oxidase assembly factor COX14)
- CERT1 (ceramide transporter 1)
- HIRIP3 (HIRA interacting protein 3)
- LOXL1 (lysyl oxidase like 1)
- DIP2B (DIP2 acetate--CoA ligase B (putative))
- SEZ6L2 (seizure related 6 homolog like 2)
- NQO1 (NAD(P)H quinone dehydrogenase 1)
- ZNF668 (zinc finger protein 668)
- KDM2A (lysine demethylase 2A)
- CELF1 (CUGBP Elav-like family member 1)
- TBX6 (T-box transcription factor 6)
- PTPMT1 (protein tyrosine phosphatase mitochondrial 1)
- CYBRD1 (cytochrome b reductase 1)

Gene set: BODY FAT DISTRIBUTION (ARM FAT RATIO)
